# 1-(3-(4-phenoxyphenoxy)-2-oxopropyl)indole-5-carboxylic acid

Organism: Homo sapiens
Source: Harmonizome dataset CTD Gene-Chemical Interactions
Set type: chemical
Association: gene-chemical associations by manual literature curation
Measurement: association by literature curation

Genes (7):
CYP2D6, CYP3A4, CYP2C9, CYP1A2, CYP2C8, CYP2C19, POR

Link: http://ctdbase.org/detail.go?type=chem&acc=C585955
